Organism: Danio rerio
Source: Gene Ontology annotations
Aspect: biological process
Evidence codes: IBA biological aspect of ancestor; IEA electronic annotation; ISS sequence or structural similarity

Genes annotated directly (1):
- cftr (CF transmembrane conductance regulator): involved in, ISS; IBA

Genes annotated directly: involved in, IEA (45):
abcc4, bsnd, clcc1, clcn1a, clcn1b, clcn2b, clcn5b, clcn6, clic2, clic6, gabrg2, gabrp, gabrz, glrba, mfsd8, pacc1, slc12a1, slc12a10.1, slc12a10.2, slc12a10.3, slc12a2, slc12a2l, slc12a3, slc12a4, slc12a5a,
slc12a5b, slc12a6, slc12a7a, slc12a7b, slc12a8, slc12a9, slc17a6a, slc17a6b, slc17a8, slc25a14, slc4a2a, slc4a2b, slc4a3, slc6a2, ttyh1, ttyh2, ttyh2l, ttyh3a, ttyh3b, zgc:153039

Genes annotated directly: involved in, IBA (33):
- ano10a (anoctamin 10a)
- ano2a (anoctamin 2a)
- ano2b (anoctamin 2b)
- ano6 (anoctamin 6)
- best1 (bestrophin 1)
- best2 (bestrophin 2)
- best4 (bestrophin 4)
- clcn3 (Cl-/H+ antiporter 3)
- clcn5a (Cl-/H+ antiporter 5a)
- gabra1 (gamma-aminobutyric acid type A receptor subunit alpha1)
- gabra2a (gamma-aminobutyric acid type A receptor subunit alpha2a)
- gabra5 (gamma-aminobutyric acid type A receptor subunit alpha5)
- gabra6a (gamma-aminobutyric acid type A receptor subunit alpha6a)
- gabra6b (gamma-aminobutyric acid type A receptor subunit alpha6b)
- gabrb1 (gamma-aminobutyric acid type A receptor subunit beta1)
- gabrb2a (gamma-aminobutyric acid type A receptor subunit beta2a)
- gabrb3 (gamma-aminobutyric acid type A receptor subunit beta3)
- gabrb4 (gamma-aminobutyric acid type A receptor subunit beta4)
- gabrd (gamma-aminobutyric acid type A receptor subunit delta)
- gabrg1 (gamma-aminobutyric acid type A receptor subunit gamma1)
- gabrr1 (gamma-aminobutyric acid type A receptor subunit rho1)
- gabrr2a (gamma-aminobutyric acid type A receptor subunit rho2a)
- gabrr3b
- glra1 (glycine receptor, alpha 1)
- glra3 (glycine receptor, alpha 3)
- glra4a (glycine receptor, alpha 4a)
- slc26a1 (solute carrier family 26 member 1)
- slc26a10 (solute carrier family 26 member 10)
- slc26a2 (solute carrier family 26 member 2)
- slc26a4 (solute carrier family 26 member 4)
- slc26a5 (solute carrier family 26 member 5)
- slc26a6.2 (solute carrier family 26 member 6, tandem duplicate 2)
- slc26a6l2 (solute carrier family 26 member 6, like 2)

GO term: chloride transmembrane transport
The process in which chloride is transported across a membrane.
Identifier: GO:1902476
Parent terms: is a chloride transport; is a monoatomic anion transmembrane transport
